GOBP_REGULATION_OF_SYNAPTIC_TRANSMISSION_DOPAMINERGIC
Homo sapiens, MSigDB 2026.2.Hs, GO biological process

regulation of synaptic transmission, dopaminergic

Exact source: GO:0032225

Members (8):
ARRB2, CHRNB2, CNTNAP4, FLOT1, KCNQ4, PMCH, PMCHL2, SLC6A4
